mcoln2
Homo sapiens, Harmonizome dataset GeneRIF Biological Term Annotations

mucolipin 2. Mucolipins constitute a family of cation channel proteins with homology to the transient receptor potential superfamily. In mammals, the mucolipin family includes 3 members, MCOLN1 (MIM 605248), MCOLN2, and MCOLN3 (MIM 607400), that exhibit a common 6-membrane-spanning topology. Homologs of mammalian mucolipins exist in Drosophila and C. elegans. Mutations in the human MCOLN1 gene cause mucolipodosis IV (MIM 262650) (Karacsonyi et al., 2007 [PubMed 17662026]).[supplied by OMIM, Sep 2009] (NCBI Entrez Gene Database, 255231)

Set type: biological term
Association: gene-biological term associations from literature-supported statements describing functions of genes
Measurement: association by literature curation

Genes (2):
- MCOLN2 (mucolipin TRP cation channel 2)
- PAX5 (paired box 5)
